Set: HTB2
Organism: Saccharomyces cerevisiae
Source: YeastEnrichr library PPI Hubs BioGRID 2018
Set type: interaction partners of the named gene

Genes (215):
RAD16, SLF1, UBP3, RPB5, VPS75, NPL3, MIP1, SRM1, ORC6, MAG1, MIT1, CHK1, POL2, CSM1, HHF2, RPC82, MPT5, RFA2, RIM1, PSY2, SPT10, SNR17A, CKB1, SGF29, MCM4,
HEM13, YGR054W, MIG1, SNR24, GIC1, DPB4, HTA2, PIM1, HMT1, SRO9, NSI1, LSM1, ASF1, RPO31, TIF34, YPL150W, YCR043C, REG1, ZIP1, PSY4, NUC1, PDE2, EPL1, HAT1, HHT1,
ESA1, CSE4, TOA2, HIF1, CKA1, STE20, HEK2, SNR30, NAP1, RPB10, CMR1, RPC40, XRS2, ISW2, SCP160, CKI1, SNR37, DHH1, RPC31, GRS2, HTB1, RPC34, PDP3, GCN5, SWC7,
SNR35, TOP1, HHF1, RPC37, SWR1, PMT1, BUD20, MPH1, UBP10, STH1, CHC1, PUF6, DUF1, SGM1, RFA3, COX20, SIN3, SSC1, PSH1, RCO1, SIR3, RPC53, ORC5, PUF2, YTA7,
SNR4, NHP6A, CDC39, RRP5, VIP1, BRE5, SNR17B, ORC4, COX4, DNF2, INO80, TOP2, MIF2, RPC17, MCM2, UME6, SUS1, HTZ1, SRC1, BDF1, RPA135, SMC3, POB3, ECM30, INO4,
CTK1, MRM1, SWI3, UBI4, MMS22, UBP8, GAR1, RAD6, PPH3, SPC1, YKU70, GIP2, POL4, CHZ1, SIR2, CKA2, BNR1, ISW1, HHT2, DPB2, NOP6, RPC10, SCM3, NAB2, MOT1,
IGO1, LRS4, MAE1, GIS2, TAF6, DOT1, RPB8, KAP114, PUF3, TAF1, BBC1, RTG2, RRN5, IOC4, BRR2, SNR128, BFR1, HTB2, SUB2, SAM50, GIP3, DSN1, HTA1, SPT21, RLP7,
YGR067C, GGA2, GRR1, YJL113W, RPF2, NHP6B, SPT15, BRE1, SNU114, ORC1, VPS1, AME1, SGV1, MIH1, ABF2, SEC18, SIP5, UTP14, RFA1, SSB2, RET1, SEC28, YKU80, ORC2, MRPL22,
FKH2, SPT16, SLD5, MET6, RTT102, POL1, CKB2, EXO5, RPC11, RIX1, SSB1, NPL6, FOB1, PRP8, PRS5
